Kinase: BMPR1A (bone morphogenetic protein receptor type 1A)
Species: Homo sapiens
Database: KEA3, HIPPIE library
Content: binding partners from HIPPIE

Interacting proteins (125):
- ACADSB (acyl-CoA dehydrogenase short/branched chain)
- ACOT8 (acyl-CoA thioesterase 8)
- ACVR1 (activin A receptor type 1)
- ACVR2A (activin A receptor type 2A)
- ADSL (adenylosuccinate lyase)
- ALDOB (aldolase, fructose-bisphosphate B)
- AOPEP (aminopeptidase O (putative))
- AP2A1 (adaptor related protein complex 2 subunit alpha 1)
- AP2B1 (adaptor related protein complex 2 subunit beta 1)
- AP2M1 (adaptor related protein complex 2 subunit mu 1)
- ARRDC3 (arrestin domain containing 3)
- ATP2A2 (ATPase sarcoplasmic/endoplasmic reticulum Ca2+ transporting 2)
- ATP5F1A (ATP synthase F1 subunit alpha)
- ATP5F1C (ATP synthase F1 subunit gamma)
- BAMBI (BMP and activin membrane bound inhibitor)
- BMP2 (bone morphogenetic protein 2)
- BMP4 (bone morphogenetic protein 4)
- BMP5 (bone morphogenetic protein 5)
- BMP6 (bone morphogenetic protein 6)
- BMP7 (bone morphogenetic protein 7)
- BMPR1A (bone morphogenetic protein receptor type 1A)
- BMPR1B (bone morphogenetic protein receptor type 1B)
- BMPR2 (bone morphogenetic protein receptor type 2)
- CAD (carbamoyl-phosphate synthetase 2, aspartate transcarbamylase, and dihydroorotase)
- CAND1 (cullin associated and neddylation dissociated 1)
- CAV1 (caveolin 1)
- CD59 (CD59 molecule (CD59 blood group))
- CD83 (CD83 molecule)
- CDK8 (cyclin dependent kinase 8)
- CDK9 (cyclin dependent kinase 9)
- CLDN1 (claudin 1)
- CLTC (clathrin heavy chain)
- CNOT2 (CCR4-NOT transcription complex subunit 2)
- CRIPTO (cripto, EGF-CFC family member)
- CTNNB1 (catenin beta 1)
- CTSV (cathepsin V)
- DHCR7 (7-dehydrocholesterol reductase)
- DIS3 (DIS3 exosome endoribonuclease and 3'-5' exoribonuclease)
- DNAJC11 (DnaJ heat shock protein family (Hsp40) member C11)
- EEF1A1 (eukaryotic translation elongation factor 1 alpha 1)
- EEF1G (eukaryotic translation elongation factor 1 gamma)
- FAM171B (family with sequence similarity 171 member B)
- FANCC (FA complementation group C)
- FBP1 (fructose-bisphosphatase 1)
- FBP2 (fructose-bisphosphatase 2)
- FKBP1A (FKBP prolyl isomerase 1A)
- FKBP1B (FKBP prolyl isomerase 1B)
- FLOT2 (flotillin 2)
- FSHR (follicle stimulating hormone receptor)
- FST (follistatin)
- FSTL1 (follistatin like 1)
- GALNT12 (polypeptide N-acetylgalactosaminyltransferase 12)
- GDF5 (growth differentiation factor 5)
- GDF6 (growth differentiation factor 6)
- GDF9 (growth differentiation factor 9)
- GFPT1 (glutamine--fructose-6-phosphate transaminase 1)
- GNAI2 (G protein subunit alpha i2)
- HAVCR2 (hepatitis A virus cellular receptor 2)
- HDAC2 (histone deacetylase 2)
- HEPACAM2 (HEPACAM family member 2)
- HSP90AA1 (heat shock protein 90 alpha family class A member 1)
- HSP90AB1 (heat shock protein 90 alpha family class B member 1)
- HSPA5 (heat shock protein family A (Hsp70) member 5)
- HSPA8 (heat shock protein family A (Hsp70) member 8)
- IFNGR1 (interferon gamma receptor 1)
- IGFBP3 (insulin like growth factor binding protein 3)
- IGSF1 (immunoglobulin superfamily member 1)
- IL17RB (interleukin 17 receptor B)
- IL1R1 (interleukin 1 receptor type 1)
- IL4R (interleukin 4 receptor)
- LITAF (lipopolysaccharide induced TNF factor)
- LMNB1 (lamin B1)
- LRRIQ1 (leucine rich repeats and IQ motif containing 1)
- LYN (LYN proto-oncogene, Src family tyrosine kinase)
- MAP2K1 (mitogen-activated protein kinase kinase 1)
- MAP2K2 (mitogen-activated protein kinase kinase 2)
- MAS1 (MAS1 proto-oncogene, G protein-coupled receptor)
- MRAP2 (melanocortin 2 receptor accessory protein 2)
- MSANTD3 (Myb/SANT DNA binding domain containing 3)
- MYO1C (myosin IC)
- NEDD4 (NEDD4 E3 ubiquitin protein ligase)
- NEDD4L (NEDD4 like E3 ubiquitin protein ligase)
- OTUB1 (OTU deubiquitinase, ubiquitin aldehyde binding 1)
- PCBP1 (poly(rC) binding protein 1)
- PDCD1 (programmed cell death 1)
- PDGFRB (platelet derived growth factor receptor beta)
- PEG10 (paternally expressed 10)
- PRKDC (protein kinase, DNA-activated, catalytic subunit)
- PTGER3 (prostaglandin E receptor 3)
- RAN (RAN, member RAS oncogene family)
- RASA1 (RAS p21 protein activator 1)
- RGMB (repulsive guidance molecule BMP co-receptor b)
- RUNX2 (RUNX family transcription factor 2)
- RUVBL2 (RuvB like AAA ATPase 2)
- SEC61A2 (SEC61 translocon subunit alpha 2)
- SEC61B (SEC61 translocon subunit beta)
- SF3B4 (splicing factor 3b subunit 4)
- SFRP2 (secreted frizzled related protein 2)
- SFRP4 (secreted frizzled related protein 4)
- SHMT2 (serine hydroxymethyltransferase 2)
- SLC20A1 (solute carrier family 20 member 1)
- SLC25A1 (solute carrier family 25 member 1)
- SMAD1 (SMAD family member 1)
- SMAD6 (SMAD family member 6)
- SMAD7 (SMAD family member 7)
- SNX11 (sorting nexin 11)
- TAB1 (TGF-beta activated kinase 1 (MAP3K7) binding protein 1)
- TBK1 (TANK binding kinase 1)
- TERF2 (telomeric repeat binding factor 2)
- TGFB1 (transforming growth factor beta 1)
- TGFBR2 (transforming growth factor beta receptor 2)
- TGFBRAP1 (transforming growth factor beta receptor associated protein 1)
- TLR2 (toll like receptor 2)
- TNFRSF10A (TNF receptor superfamily member 10a)
- TPCN2 (two pore segment channel 2)
- TRIM25 (tripartite motif containing 25)
- TSC22D1 (TSC22 domain family member 1)
- TSPAN17 (tetraspanin 17)
- TUBB3 (tubulin beta 3 class III)
- TUFM (Tu translation elongation factor, mitochondrial)
- USP15 (ubiquitin specific peptidase 15)
- XPA (XPA, DNA damage recognition and repair factor)
- YWHAQ (tyrosine 3-monooxygenase/tryptophan 5-monooxygenase activation protein theta)
- ZMYND11 (zinc finger MYND-type containing 11)
- ZNF189 (zinc finger protein 189)
